Organism: Danio rerio
Source: ZFIN single-gene phenotypes, by affected structure or process
Aspect: biological process

Genes whose perturbation gives this phenotype (1):
- lmod3 (leiomodin 3 (fetal)): (disrupted) AB + MO1-lmod3 + MO2-lmod3 ZDB-PUB-140925-3

Phenotype: skeletal muscle thin filament assembly
The aggregation, arrangement and bonding together of proteins to form the actin-based thin filaments of myofibrils in skeletal muscle.
Identifier: GO:0030240
Parent terms: is a actin filament organization; part of skeletal myofibril assembly
